# negative regulation of metaphase/anaphase transition of meiotic cell cycle

Organism: Gallus gallus
Source: Gene Ontology annotations
Aspect: biological process
Evidence codes: IBA biological aspect of ancestor; IEA electronic annotation

Any process that stops, prevents or reduces the frequency, rate or extent of metaphase/anaphase transition of meiotic cell cycle.

Genes annotated directly (1):
- MOS (v-mos Moloney murine sarcoma viral oncogene homolog): involved in, IEA; IBA

Further genes annotated to more specific terms (2):
CHFR, TTK

Identifier: GO:1902103
Synonyms: down regulation of meiotic metaphase/anaphase transition; down regulation of metaphase/anaphase transition of meiotic cell cycle; down-regulation of meiotic metaphase/anaphase transition; down-regulation of metaphase/anaphase transition of meiotic cell cycle; downregulation of meiotic metaphase/anaphase transition; downregulation of metaphase/anaphase transition of meiotic cell cycle
Parent terms: is a negative regulation of meiotic cell cycle phase transition; is a negative regulation of metaphase/anaphase transition of cell cycle; is a regulation of metaphase/anaphase transition of meiotic cell cycle; is a negative regulation of meiotic chromosome separation
Regulates: negatively regulates metaphase/anaphase transition of meiotic cell cycle
Child terms with annotated genes: meiotic spindle checkpoint signaling (2)
